Set: disulfide
Species: Homo sapiens
Database: Harmonizome dataset GeneRIF Biological Term Annotations
Set type: biological term
Association: gene-biological term associations from literature-supported statements describing functions of genes
Measurement: association by literature curation

Genes (244):
ABAT, ABCA1, ABCB6, ABCC8, ABCG2, ACP5, ACVR1B, ADORA2B, AGER, AKR1C2, ANGPT1, APOA1, APOA5, APP, ASIP, ATF6, ATOX1, AVP, B2M, BDKRB2, C3, C4BPA, C5, CA2, CASP2,
CCL18, CD14, CD22, CD4, CFI, CFTR, CHCHD4, CHEK1, CISD1, CLIC1, COL1A1, COL4A1, COL6A3, COX17, CRELD2, CRIPTO, CRTAP, CRYAA, CRYBB1, CRYGD, CRYGS, CSF2RB, CXCL8, CXCR4, CYGB,
DEFB103B, DEFB105A, DIO1, DIO2, DIO3, DKK1, DNAJC10, DPP3, DUSP12, EDNRB, EGF, ELAVL1, ENTPD6, ERO1A, ERP44, F11, F2, F3, F8, F9, FAM3B, FANCA, FANCG, FAS, FASLG,
FEZ1, FGA, FOXO4, GAPDH, GDF5, GFER, GGCX, GH1, GHSR, GLP1R, GLRA1, GLRX2, GLUD1, GOLGA3, GP1BA, GP1BB, GP5, GP9, GPX7, GPX8, GRIN1, GRIN2A, GRN, HAMP, HCRT,
HLA-G, HMGB1, HMGCL, HSD3B1, HSF1, HTR4, HTRA1, IAPP, IGF1, IL2, IL2RG, IL3, INS, INSL3, ITGA2, ITGA2B, ITGA3, ITGA4, ITGA5, ITGAM, ITGAV, ITGB1, ITGB3, ITGB7, ITM2B,
JAG1, JTB, JUN, KCNA2, KCNE1, KCNQ1, KEAP1, KLK3, LAMA3, LAMB3, LAMC2, LCN1, LDLR, LEP, LMAN1, LMNB1, LY96, MAP3K5, MAPK1, MAPK14, MAPK3, MAPT, MBL2, MC1R, MCHR1,
MCHR2, METAP2, MGLL, MLYCD, MMP9, MT2A, MTTP, MUC5B, NCF1, NDUFA8, NDUFB7, NDUFS5, NFE2L2, NGB, NME1, NOD1, NOS3, OGG1, ORM1, P2RX7, P3H1, P4HB, PAPPA, PARK7, PDIA2,
PDIA3, PDIA4, PDIA5, PDIA6, PGK1, PIGK, PIGT, PLG, PLP1, PNLIP, PNPLA3, PPIB, PRDX2, PRDX4, PRDX5, PRG3, PRNP, PTEN, PTPN1, PTPRO, QPCT, RNASEH1, RNASEK, RTN4, RTN4R,
S100A3, SCN1A, SCO1, SERPING1, SFRP1, SLC18A2, SLC1A3, SLC24A2, SLC36A1, SLC5A1, SLC6A4, SMPD1, SNCA, SOAT1, SOD1, SOD3, SPON1, STAT1, SULT2A1, SUMF1, TAPBP, TCN2, TEK, TFR2, THBS1,
THPO, TNPO1, TOP1, TP53, TP53BP1, TPSB2, TTN, TTR, TXN, TXNDC12, TXNDC5, TXNIP, VEGFA, VKORC1, VSNL1, VTN, VWF, WNT3A, ZNF622
